TTBK1 (tau tubulin kinase 1)
Homo sapiens, PTMsigDB

Category: kinase substrate sites from in vitro kinase-to-phosphosite screens

Substrates and sites (184):
- EIF5A: S15; T17
- HSPA8: S85; S544
- ANP32E: S104; T105
- RPS28: S61; T38
- STRN3 (striatin 3): T293
- PSMA3: S243
- SYAP1: S313
- NME1: S125
- SAFB (scaffold attachment factor B): S79
- CALD1: S123; S128
- UPF3B: S166; T169
- KNOP1: T308; T310
- CDK11B: S277; S283
- PLIN3 (perilipin 3): S136
- AIP: S53
- SOD1: S99; S103
- EIF2S1: T279; T281
- IWS1: S554
- RPL17: S111
- CAST: S394; S456; S462
- TMOD3: S25; T27
- SF3B1: S322
- YWHAQ: T30
- TIMM44: S193
- ALDOA: S17; S354; T119
- VCP: S37
- HSP90AB1 (heat shock protein 90 alpha family class B member 1): S615; S532; S535; T616; T637
- RAN: S150
- PTGES3: S113; S118
- PKM: T454
- THRAP3: S939
- SFN: S37
- PPIA: S51
- FASN: S2198; S1129
- HSBP1: T29
- MYH9: S1304; S1915; S1892; T1155
- PRRC2C: S1248
- ROCK2: S930
- HSPB1: S83
- WASHC2A: S375
- ANXA6: T353; T359
- SCAF11: S272; S273
- SERPINH1: S149
- ACTN4: S642; T69
- CGGBP1: S164
- RPL12: S165
- PRKAR2A: T104
- YWHAB: S6
- EIF2S2: S105; T111
- SMARCAD1: S146; S152
- ST13: S75
- WDR55: S21
- KPNA2: S88; T61
- RCN2: S146; T137
- ACLY: S459
- EIF4B: T205
- SERBP1: S202; S205; S394
- APEH: S185
- SF3A3: S483
- TMX1: S247
- HYPK: S65
- KPNA4: S60
- PSMA1: T207
- HNRNPF: S107
- FKBP4: S15
- NOLC1: S638; S644
- PPP6R3: S537; S788
- NRDC (nardilysin convertase): S96
- SPAG9: S251; S254
- PDIA3 (protein disulfide isomerase family A member 3): S474
- RPL27: S34
- CLIP1: S1275
- HNRNPDL: S8
- RPL31: T119
- TPM4: T241
- NAP1L1: S10
- PDCL: S25
- HDGF: S83; T184
- CPS1: S1090
- EIF5B: S113
- BTF3: S201
- GPS1: S481
- HSPA5: T648
- CNOT12: S1248; S1371
- IPO5: S845
- EIF4A1: S300
- ANXA1: S170
- YBX3: S369; S370; T158
- YBX1: S313; S167; S174
- EEF1B2: S141
- ATP5F1A: S53
- NASP: S439
- GNB1: S31; T29
- GANAB (glucosidase II alpha subunit): S916
- RPS6: S6; T10
- USO1: S942; S952
- ALDOC: S36; S39
- NUDC: S285
- MCM2: S170
- SRRM1: S872
- LRRFIP1: S547
- SLC4A1AP: S60
- NAP1L4: S12; S309; S121; S125; T117
- TWF1: S140; S142; S143
- RPSA: S138; S75
- BID: S122
- S100A6: S46; T43
- ACTB: S365
- TUBA3D: S287
- CDV3: S8; T4
- NCCRP1: S21
- C11orf58 (chromosome 11 open reading frame 58): S82
- NUCKS1: S144; S113; S14
- CARS1: S388
- PDIA4 (protein disulfide isomerase family A member 4): S468; S470
- NPM1: S43; S4
- DCTN1: S380
- TIMM8A: S57
- MAP4: S5; S643; S440; T11; S803
- ZC3H15: S231
- MCM3: S704; S711
- KIF5B: S950
- CLTA: S123; T127
- MAPK1IP1L: S6
- NOC2L: T678
- LDHB: S44
- NSUN2: T720
- SND1: S126
- HSP90AA1 (heat shock protein 90 alpha family class A member 1): T624
- CTPS1 (CTP synthase 1): S578
- NCBP1: S33
- CTTN: S282; S322; T323
- PDAP1: S176
- HEXIM1: S268
- COPB2: S758
- TKT: S280
- EIF3J: S20
- CNBP: S114
- P4HB: S427; S88
- CNPY2: S74
- COA6: S73
- SVIP: S46
- USP14: S193
- CSE1L: S366
- VIM: S459
- UQCRH: T63
- STIP1: S460; S42
- HP1BP3: S6
- RPS8: S159
- NUMA1: S1229
- RPS25: S74
- SHTN1: S473
- PKN2: T910
- TCOF1: S277; S85; S87; S88
- TNPO1: S331; T327
- ANXA5: S37; S135
- HDAC2: S392; S394
- PEBP1: S54
- BUB1B: S509
- ZNF593: S98
- YWHAE: S210
- ESYT1: S1086
- TARS1: S702
- RPLP0: S242
- CCT2: S143
- LEO1: T302
- AKAP12: S780; S782; S546
- MAP2 (microtubule associated protein 2): S913
- EIF4EBP1: S112
- NACA: S191; S132
- GCSH: S160
- CCDC124: S155
- STAT1: S640
- RPS4X: S223
- C1QBP: S201; S205
- NCAPD2: S1333; T1331
- CALU (calumenin): S300; T172; T177
- MYL6B: T101
- RPS26: S54; S57
- PDXDC1: S688; S695
- EPRS1: S880
- PPP1CA: S11
- DYNLL1: S14
- ANXA2: S127
